# Porphyrias, Hepatic

Organism: Homo sapiens
Source: Harmonizome dataset CTD Gene-Disease Associations
Set type: disease
Association: gene-disease associations by manual literature curation
Measurement: association by literature curation

Genes (7):
ALAD, UROD, PPOX, CYP7B1, KRT18, CYP2B6, ABCB1

Link: http://ctdbase.org/detail.go?type=disease&acc=MESH:D017094
